FER1L6-AS2
Homo sapiens, Enrichr library lncHUB lncRNA Co-Expression

Set type: genes whose expression correlates most with the named gene across public RNA-seq samples
Resource: https://amp.pharm.mssm.edu/lnchub/

Genes (100):
- TFF1 (trefoil factor 1)
- FAM120A (family with sequence similarity 120 member A)
- LPCAT4 (lysophosphatidylcholine acyltransferase 4)
- PIK3C2G (phosphatidylinositol-4-phosphate 3-kinase catalytic subunit type 2 gamma)
- LRRC66 (leucine rich repeat containing 66)
- KCNK1 (potassium two pore domain channel subfamily K member 1)
- CTSE (cathepsin E)
- GALNT3 (polypeptide N-acetylgalactosaminyltransferase 3)
- FOXA3 (forkhead box A3)
- SULT1C2 (sulfotransferase family 1C member 2)
- TMC5 (transmembrane channel like 5)
- FAM177B (family with sequence similarity 177 member B)
- KLF2 (KLF transcription factor 2)
- B3GNT6 (UDP-GlcNAc:betaGal beta-1,3-N-acetylglucosaminyltransferase 6)
- SPACA4 (sperm acrosome associated 4)
- SHROOM3 (shroom family member 3)
- GKN2 (gastrokine 2)
- KLF4 (KLF transcription factor 4)
- DAZ2 (deleted in azoospermia 2)
- CCDC68 (coiled-coil domain containing 68)
- TM9SF3 (transmembrane 9 superfamily member 3)
- SDCBP2 (syndecan binding protein 2)
- GKN1 (gastrokine 1)
- SLC9A2 (solute carrier family 9 member A2)
- VILL (villin like)
- PLA2G10 (phospholipase A2 group X)
- MYRF (myelin regulatory factor)
- PLAC8 (placenta associated 8)
- ZBTB7A (zinc finger and BTB domain containing 7A)
- DAZ4 (deleted in azoospermia 4)
- LGALS9B (galectin 9B)
- SACK1E (scaffolding CK1 anchoring protein E)
- AGR2 (anterior gradient 2, protein disulphide isomerase family member)
- TCF7L2 (transcription factor 7 like 2)
- B3GNT3 (UDP-GlcNAc:betaGal beta-1,3-N-acetylglucosaminyltransferase 3)
- VSIG1 (V-set and immunoglobulin domain containing 1)
- CLDN23 (claudin 23)
- ST6GALNAC1 (ST6 N-acetylgalactosaminide alpha-2,6-sialyltransferase 1)
- MUCL3 (mucin like 3)
- PTPRH (protein tyrosine phosphatase receptor type H)
- DAZ3 (deleted in azoospermia 3)
- RASSF6 (Ras association domain family member 6)
- PGCKA1 (PDCD10 and GCKIII kinases associated 1)
- ADAM28 (ADAM metallopeptidase domain 28)
- GCNT3 (glucosaminyl (N-acetyl) transferase 3, mucin type)
- CYP2S1 (cytochrome P450 family 2 subfamily S member 1)
- FA2H (fatty acid 2-hydroxylase)
- RAB27B (RAB27B, member RAS oncogene family)
- TFF2 (trefoil factor 2)
- B3GALT5 (beta-1,3-galactosyltransferase 5)
- CYSTM1 (cysteine rich transmembrane module containing 1)
- FUT2 (fucosyltransferase 2 (H blood group))
- GALNT5 (polypeptide N-acetylgalactosaminyltransferase 5)
- LGALS9C (galectin 9C)
- KLF3 (KLF transcription factor 3)
- MST1R (macrophage stimulating 1 receptor)
- CLDN18 (claudin 18)
- INAVA (innate immunity activator)
- PLS1 (plastin 1)
- SPMIP11 (sperm microtubule inner protein 11)
- ABHD17C (abhydrolase domain containing 17C, depalmitoylase)
- RBM47 (RNA binding motif protein 47)
- TSPAN8 (tetraspanin 8)
- MUC13 (mucin 13, cell surface associated)
- CAPN8 (calpain 8)
- CAPN5 (calpain 5)
- RFLNA (refilin A)
- SLC9A1 (solute carrier family 9 member A1)
- GATA6 (GATA binding protein 6)
- C13orf46 (chromosome 13 open reading frame 46)
- EDEM3 (ER degradation enhancing alpha-mannosidase like protein 3)
- ASPHD2 (aspartate beta-hydroxylase domain containing 2)
- DAZ1 (deleted in azoospermia 1)
- REP15 (RAB15 effector protein)
- ZFPM1 (zinc finger protein, FOG family member 1)
- LGR4 (leucine rich repeat containing G protein-coupled receptor 4)
- C1GALT1 (core 1 synthase, glycoprotein-N-acetylgalactosamine 3-beta-galactosyltransferase 1)
- ACER2 (alkaline ceramidase 2)
- ATP8B1 (ATPase phospholipid transporting 8B1)
- PIP5K1B (phosphatidylinositol-4-phosphate 5-kinase type 1 beta)
- MUC5AC (mucin 5AC, oligomeric mucus/gel-forming)
- MCU (mitochondrial calcium uniporter)
- TMEM238L (transmembrane protein 238 like)
- ANXA10 (annexin A10)
- FER1L6 (fer-1 like family member 6)
- SLC9A4 (solute carrier family 9 member A4)
- CREB3L1 (cAMP responsive element binding protein 3 like 1)
- OSBPL7 (oxysterol binding protein like 7)
- ARL14 (ARF like GTPase 14)
- LIPH (lipase H)
- KCNE3 (potassium voltage-gated channel subfamily E regulatory subunit 3)
- VSIG2 (V-set and immunoglobulin domain containing 2)
- MUC3A (mucin 3A, cell surface associated)
- SULT1B1 (sulfotransferase family 1B member 1)
- BCAS1 (brain enriched myelin associated protein 1)
- CAPN9 (calpain 9)
- BTNL8 (butyrophilin like 8)
- KPNA7 (karyopherin subunit alpha 7)
- TRNP1 (TMF1 regulated nuclear protein 1)
- PSAPL1 (prosaposin like 1)
